Organism: Homo sapiens
Source: Enrichr library ARCHS4 TFs Coexp
Set type: genes whose expression correlates most with the named gene across public RNA-seq samples
Resource: http://amp.pharm.mssm.edu/archs4

Genes (299):
ABCC9, ABI2, AC007906.1, AC016712.1, AC025335.1, AC073065.3, AC156455.2, ACKR2, ACRBP, ACSL6, ADAM32, ADAMTSL3, AGBL4, AJAP1, AKAP19, AMN1, ANK2, ANK3, ANKRD36, ANKS1B, AP003068.18, ARHGEF9, ARK2C, ASB3, ASIC2,
ASPA, ASTN2, ATL1, ATP8A2, BEND2, BEND6, C11orf87, C12orf76, C2orf68, C2orf81, C2orf92, C4orf36, CA5A, CABP5, CACNA1A, CACNA1E, CACNB4, CADM2, CALM1, CAMTA1, CCDC122, CCDC125, CCDC169, CCDC88A, CCNI2,
CDKL1, CDKL5, CELF4, CEP41, CFAP69, CFAP92, CHN1, CLEC1B, CLVS2, CNKSR2, CSMD1, CSMD3, CSRNP3, CSTL1, CXCR2P1, CYP46A1, DCLK1, DDX11L10, DISP2, DLG2, DLGAP1, DNAJC6, DNM3, DPP10, DPP6,
DPYSL2, DYNC1I1, EFCAB3, EFCAB5, ELMOD1, EPB41L4A, F2RL3, FAM228B, FAXC, FBXL2, FBXO15, FGF13, FLRT2, FRK, FRMD3, FRRS1L, FUT9, GABARAPL2, GABBR2, GABRA1, GALR1, GARNL3, GFI1B, GLIPR1L2, GNAO1,
GNAQ, GNB5, GP6, GPR137C, GRIA2, GRIN2A, GRIN2B, GRM1, GRM5, GRM7, GSTA6P, GUCY1B1, HCAR1, HECW1, HNRNPA1P54, HTN1, HTN3, HYKK, INTU, JAKMIP2, KALRN, KCNB1, KCNC2, KCNE4, KCNH5,
KCNV1, KIAA0408, KIAA1328, KIAA1549, KIF1B, KIR3DX1, KSR2, L2HGDH, LANCL3, LIMS3, LINC02898, LLNLF-187D8.1, LONRF2, LRRC36, LRRC49, LRRC7, LSAMP, MAGI2, MAP2, MAP3K7CL, MAPT, MAS1, MCF2L2, METTL21EP, MFAP3L,
MGAT4C, MIPOL1, MMD, MORC1, MORN3, MPIG6B, MPV17L, MYLK3, MYT1L, NCAM1, NCBP2L, NEGR1, NOPCHAP1, NPFFR1, NSG2, NTM, NTRK3, NUDT3, OLA1P3, OPHN1, OR11A1, OR7E94P, PAK3, PBX1, PCDH17,
PCDHA4, PCDHB1, PCLO, PDE10A, PDZD7, PGBD4, PGBD5, PHACTR3, PKD1L2, PLA2G12A, PLCB1, PLXNA4, PPBP, PPBPP2, PPIAL4G, PPM1L, PPP2R2B, PTCHD1, PVALB, RAB3C, RIC3, RILPL1, RIMS2, RNFT2, ROBO2,
RP11-111M22.2, RP11-1180F24.1, RP11-153M7.3, RP11-307A17.2, RP11-331G2.6, RP11-402K9.1, RP11-484L7.2, RP11-536C10.3, RP11-561N12.5, RP11-578F21.9, RP11-680E19.1, RP11-749H20.3, RP11-74M13.4, RP3-403A15.5, RP5-1000K24.2, RPAP2, RTN4, SCGB1C1, SCGB1C2, SCLY, SCN2A, SCN2B, SCN3B, SEC14L5, SELP,
SEPTIN3, SEPTIN7P2, SERPINI1, SGIP1, SH3BGRL2, SHISA9, SLC1A6, SLC24A2, SLC4A10, SLC8A1, SLITRK4, SLITRK5, SNAP91, SOX5, SPAM1, SPATA6L, SRD5A1, SRGAP1, SSTR2, STMN1, STMN2, SVOP, SYT1, SYT11, SYT13,
SYT16, TCAF2, TCEAL2, TCTN2, TMC2, TMEM130, TMEM192, TMEM212, TMOD2, TOGARAM2, TPH2, TRAPPC2, TRAPPC3L, TREML1, TRIM2, TRIM72, TRMT9B, TSLIG3C, TTBK2, TTC7B, TTLL7, TUBB1, UBE2QL1, UNC80, WHAMMP2,
WHAMMP3, WTIP, XKR9, ZBTB8B, ZC2HC1A, ZC3H11D, ZC3H6, ZDHHC15, ZKSCAN3, ZNF333, ZNF365, ZNF382, ZNF397, ZNF445, ZNF471, ZNF483, ZNF506, ZNF527, ZNF542P, ZNF665, ZNF70, ZNF793, ZNF8, ZNF891

Gene list: ZNF385D human tf ARCHS4 coexpression
